Organism: Homo sapiens
Source: Harmonizome dataset HMDB Metabolites of Enzymes
Set type: metabolite
Association: protein-metabolite associations by manual literature curation
Measurement: association by literature curation

Genes (34):
PNLIP, APOA1, PLB1, LPL, CPT1B, MOGAT3, CPT2, LIPF, APOE, SLC27A1, PNPLA4, LIPC, CEL, MOGAT2, MOGAT1, PNLIPRP1, LIPE, CES1, LIPG, APOA5, DGAT2, DGAT1, CD36, CETP, APOB,
CPT1A, MGLL, MTTP, P4HB, APOC3, APOA4, LIPA, PNLIPRP2, PNPLA3

Gene set: TG(20:3n6/24:0/22:5(4Z,7Z,10Z,13Z,16Z))
Link: http://www.hmdb.ca/metabolites/HMDB53729
